GO term: protein phosphatase inhibitor activity
Species: Arabidopsis thaliana
Database: Gene Ontology annotations
Description: Binds to and stops, prevents or reduces the activity of a protein phosphatase.
Identifier: GO:0004864
Synonyms: phosphoprotein phosphatase inhibitor activity
Parent terms: is a phosphatase inhibitor activity; is a protein phosphatase regulator activity
Child terms with annotated genes: protein serine/threonine phosphatase inhibitor activity (1)
Aspect: molecular function
Evidence codes: IBA biological aspect of ancestor; IDA direct assay; IEA electronic annotation

Genes annotated directly (21):
- AT2G25770 (Polyketide cyclase/dehydrase and lipid transport superfamily protein): enables, IEA
- PYL12 (PYR1-like 12): enables, IDA PMID:23844015; IBA; IEA
- AT1G69510 (cAMP-regulated phosphoprotein 19-related protein): enables, IBA
- I-2 (phosphoprotein phosphatase inhibitor): enables, IDA PMID:21222654; IEA; IBA
- PYL6 (PYR1-like 6): enables, IDA PMID:23844015; IBA; IEA
- PYL10 (PYR1-like 10): enables, IDA PMID:21658606; IDA PMID:23844015; IBA; IEA
- RCAR3 (regulatory components of ABA receptor 3): enables, IDA PMID:23844015; IBA; IEA
- PYL11 (PYR1-like 11): enables, IDA PMID:23844015; IBA; IEA
- RCAR1 (regulatory component of ABA receptor 1): enables, IDA PMID:23844015; IBA; IEA
- PYL13 (PYR1-like 13): enables, IDA PMID:23844015; IDA PMID:24165892; IBA; IEA
- AT4G32870 (Polyketide cyclase/dehydrase and lipid transport superfamily protein): enables, IEA
- PYL2 (PYR1-like 2): enables, IDA PMID:23844015; IBA; IEA
- PYR1 (Polyketide cyclase/dehydrase and lipid transport superfamily protein): enables, IDA PMID:23844015; IBA; IEA
- PYL7 (PYR1-like 7): enables, IDA PMID:23844015; IBA; IEA
- PYL4 (PYR1-like 4): enables, IDA PMID:23844015; IBA; IEA
- MLP423 (MLP-like protein 423): enables, IEA
- AT4G16670 (auxin canalization protein (DUF828)): enables, IDA PMID:41397966
- PYL1 (PYR1-like 1): enables, IDA PMID:23844015; IBA; IEA
- INH3 (inhibitor-3): enables, IDA PMID:19329567
- PYL5 (Polyketide cyclase/dehydrase and lipid transport superfamily protein): enables, IDA PMID:23844015; IBA; IEA
- PYL3 (PYR1-like 3): enables, IDA PMID:22579247; IDA PMID:23844015; IBA; IEA

Complexes and other annotated entities (4):
- PYL1 ABA receptor complex: enables, IDA PMID:19407142
- PYL3 ABA receptor complex: enables, IDA PMID:19407142
- PYL2 ABA receptor complex: enables, IDA PMID:19407142
- PYR1 ABA receptor complex: enables, IDA PMID:19407142
